Gene list: arrays
Species: Homo sapiens
Database: Harmonizome dataset GeneRIF Biological Term Annotations
Set type: biological term
Association: gene-biological term associations from literature-supported statements describing functions of genes
Measurement: association by literature curation

Genes (42):
TLR9, SSH1, SPECC1L, GEMIN2, DICER1, AQP4, L3MBTL1, H4C16, PTEN, CEBPA, SERPINA1, FLT3, LIPC, TP53, TBX1, SP100, SSH3, SPECC1L-ADORA2A, TEX28, ANTXR1, A2M, FBN1, TJP2, AQP2, WNT5A,
PRDX4, TCERG1, CTSD, MYB, SSH2, ALK, H3C1, TTR, IL33, CENPA, TGM2, ADORA2A, SOX17, TPX2, PRDX3, HSPB1, HLTF
